# PMC7945594-Table 3.xlsx-Meta-analysis-up-Name

Organism: Homo sapiens
Source: Enrichr library Rummagene signatures
Set type: gene sets mined from supplementary tables of open-access papers
Resource: https://rummagene.com/

Labelled up (84):
- NCLN (nicalin)
- RUBCNL (rubicon like autophagy enhancer)
- CXCL2 (C-X-C motif chemokine ligand 2)
- TLR8 (toll like receptor 8)
- WARS1 (tryptophanyl-tRNA synthetase 1)
- RAD51AP1 (RAD51 associated protein 1)
- PDE4B (phosphodiesterase 4B)
- IFNGR1 (interferon gamma receptor 1)
- POLD3 (DNA polymerase delta 3, accessory subunit)
- ASPM (assembly factor for spindle microtubules)
- GPR176 (G protein-coupled receptor 176)
- HPSE (heparanase)
- PROK2 (prokineticin 2)
- CXCL3 (C-X-C motif chemokine ligand 3)
- FCER1G (Fc epsilon receptor Ig)
- NABP1 (nucleic acid binding protein 1)
- MICB (MHC class I polypeptide-related sequence B)
- HHIP (hedgehog interacting protein)
- MYOF (myoferlin)
- PROS1 (protein S)
- MLKL (mixed lineage kinase domain like pseudokinase)
- INPP5D (inositol polyphosphate-5-phosphatase D)
- CASP1 (caspase 1)
- CCK (cholecystokinin)
- TEAD4 (TEA domain transcription factor 4)
- ZNF207 (zinc finger protein 207)
- B3GNT2 (UDP-GlcNAc:betaGal beta-1,3-N-acetylglucosaminyltransferase 2)
- FANCA (FA complementation group A)
- SASS6 (SAS-6 centriolar assembly protein)
- RBM3 (RNA binding motif protein 3)
- PLAU (plasminogen activator, urokinase)
- LPIN1 (lipin 1)
- NOP9 (NOP9 nucleolar protein)
- RCN1 (reticulocalbin 1)
- TNFRSF10A (TNF receptor superfamily member 10a)
- FAS (Fas cell surface death receptor)
- CDC42SE2 (CDC42 small effector 2)
- MICA (MHC class I polypeptide-related sequence A)
- SRP72 (signal recognition particle 72)
- TNFRSF10C (TNF receptor superfamily member 10c)
- MALT1 (MALT1 paracaspase)
- PCDHAC1 (protocadherin alpha subfamily C, 1)
- PPA1 (inorganic pyrophosphatase 1)
- TNFRSF10B (TNF receptor superfamily member 10b)
- MCUB (mitochondrial calcium uniporter dominant negative subunit beta)
- COL4A6 (collagen type IV alpha 6 chain)
- HPS5 (HPS5 biogenesis of lysosomal organelles complex 2 subunit 2)
- CXCL1 (C-X-C motif chemokine ligand 1)
- MCM5 (minichromosome maintenance complex component 5)
- PSMB8 (proteasome 20S subunit beta 8)
- PAPLN (papilin, proteoglycan like sulfated glycoprotein)
- SLC28A3 (solute carrier family 28 member 3)
- RASSF1 (Ras association domain family member 1)
- SCARB1 (scavenger receptor class B member 1)
- CRELD2 (CRELD disulfide isomerase 2)
- RNGTT (RNA guanylyltransferase and 5'-phosphatase)
- TNFAIP2 (TNF alpha induced protein 2)
- DQX1 (DEAQ-box RNA dependent ATPase 1)
- TMEM158 (transmembrane protein 158)
- TNFRSF10D (TNF receptor superfamily member 10d)
- CENPE (centromere protein E)
- LEF1 (lymphoid enhancer binding factor 1)
- SERPINB1 (serpin family B member 1)
- KCNE3 (potassium voltage-gated channel subfamily E regulatory subunit 3)
- SCD (stearoyl-CoA desaturase)
- MR1 (major histocompatibility complex, class I-related)
- DGKA (diacylglycerol kinase alpha)
- GPR65 (G protein-coupled receptor 65)
- GMDS (GDP-mannose 4,6-dehydratase)
- TNIK (TRAF2 and NCK interacting kinase)
- ELK3 (ETS transcription factor ELK3)
- PENK (proenkephalin)
- PARP9 (poly(ADP-ribose) polymerase family member 9)
- RNF145 (ring finger protein 145)
- UPK3A (uroplakin 3A)
- UBE2T (ubiquitin conjugating enzyme E2 T)
- CDC25A (cell division cycle 25A)
- OBI1 (ORC ubiquitin ligase 1)
- KPNB1 (karyopherin subunit beta 1)
- PDPN (podoplanin)
- SERPINA3 (serpin family A member 3)
- TNFRSF18 (TNF receptor superfamily member 18)
- CHI3L1 (chitinase 3 like 1)
- SNX10 (sorting nexin 10)

Study: PMC7945594
